Organism: Mus musculus
Source: TFLink, small- and large-scale evidence (part 2 of 3)

Targets, continued:
Lrrfip1, Crocc, Limd1, Cdk10, Rab42, Rsu1, Epo, Atp6ap1, Cfap157, Aup1, Hat1, Dmac1, Ufm1, Epn2, Mtarc2, Rdx, Mras, Pan2, Sdc4, Dnajc22, Tnk2, Zfp866, Zfp28, Anapc15, Serpina6,
Rhebl1, Ky, Psma1, Zbtb45, Mtnd6, Tm7sf2, Zfp446, Ifi206, Nmnat2, Tfam, Fas, Pagr1b, Slc39a10, Pign, Rab3gap2, Naip6, Atic, Pcbp1, Asgr1, Mettl1, Rpl27, Klc2, Ssu72, Scimp, Ric8b,
Suz12, Kctd12, Fars2, Tk2, Trim36, Rrp8, Tbl3, Washc5, Cops9, Catsperd, Tstd2, Rnf168, Spns1, Ern1, Mrpl58, Foxm1, Tdrd3, Trir, Dyrk2, Acot13, Eef1d, St6gal1, Nab2, Lrrc45, Zfp146,
Derl3, Ak8, Tnfsf13, Inpp5d, Nprl3, Fbxo30, Traf1, Ndufb2, Asah1, Adcy10, Dohh, Nol6, Kif24, Gstt1, Sin3a, Oser1, Pcolce, Fdx2, Iscu, Slc2a8, A530064D06Rik, Klhl21, F8, Trmt44, Hnrnph2,
Eif1a, Twf2, Cln6, Nsd3, Ipo13, Rps28, Zfp456, Mief2, 1810062G17Rik, Plekhf2, Apbb1ip, Hacd3, Tapbpl, Rabggtb, Cyrib, Mrpl37, Dnajc27, Vrk3, Adgre4, Mrpl33, Chpf, Ddx25, Arid3a, Ttc21a, Rab18,
Mtrr, Slc4a3, Scrt2, Ndst2, Eif1ad, Get3, Arhgap10, Scml4, Cars1, Trim34b, Rusc1, P2rx7, Ppih, Katnbl1, Zfp39, Myh9, Stradb, Ces1c, Sh3bp5l, Gpr183, Top2b, Snap47, Smim19, Sh3bp2, Rnf8,
Casp8ap2, Rps19, Ces2h, Mtus1, Dph7, Trf, Trmt5, Orc1, Calr, Polm, Katnal1, Rbl2, Taf10, Klhl33, Hnrnpk, Mrps15, Tnfrsf23, Crebl2, Thap12, Svil, Hipk1, Nbea, Polr1d, Slc20a2, Cyp2w1,
Slc25a25, Xpo4, Utp3, Gaa, Csf1, Rad18, Coq6, Nfkbie, Map3k14, Vcp, Opn3, Pdgfb, Rab7b, Eif4g2, Ms4a6d, Rpgrip1l, Kcnj2, Gsta2, Sord, Cyb5rl, Vti1a, Jmjd4, D630039A03Rik, Rpl8, Ptpn6,
Timm10b, Garin5a, Nhp2, Ugt3a2, Pon2, Atp5mg, Ppp1r12b, Timd2, M1ap, 1700003F12Rik, Nudt19, Gm9961, Ahi1, Thumpd3, Virma, Sash3, Trip12, Slc4a8, Flad1, Gm5113, Gadd45g, Fam90a1b, Slc12a4, Ccdc138, Mrps27,
Stra6l, Ubxn6, Fitm2, Syngr4, Cox7a2l, Wdr93, Srsf11, Fosl1, Kctd20, Rasa3, Prx, Slc52a2, Ccdc80, Wasl, Alkbh3, Dhrs13, Tent4a, Creb1, Wrnip1, Rab21, Tmem25, Slc35a5, Tk1, Ctnnbl1, Trim28,
Mcee, Ranbp1, Ubr4, Foxp1, Fam13a, Tmem129, Tmed2, Pmaip1, Hoxa1, Ttc9c, Psmb4, Slc35f6, Hmgxb3, Tmf1, Amotl2, Map2k6, Dazap2, Egln3, Rab8a, Gng12, Pnpla7, Jkamp, Rbck1, Bcr, D2hgdh,
Tiprl, Tbc1d22a, Wfdc12, Nat2, Arrb1, Vdr, Gm6034, Cmpk1, Ints3, Inmt, Plscr4, Epn3, Ifitm2, Cenpe, Uchl1, Rps15a, Gimap5, Gas2l1, Calhm6, Stard9, Cd200r1, Cops2, Ndufb9, Podn, Rpl22l1,
Atad2, Optc, Selenoh, Apobec1, Pah, Xpo6, Slco2a1, Usp45, Lig4, Anxa4, Zfp112, Akirin2, Maf1, Lrrc20, Dpp7, Acta2, Serinc1, Sestd1, Serpina7, Amt, Zfyve16, Pramel12, Gss, Fbxl21, Spg7,
Zfp592, Wdr41, Piwil4, Nudt18, F11r, Card19, Nfatc3, Zfp788, Lyrm4, Tcp11l2, Tmem94, Ripor2, Bet1, Pot1a, S1pr1, Evi2a, Ric8a, Tsc22d3, Slc25a1, Pstk, Ampd3, Zfp148, Acp2, B4gat1, Mzf1,
Slc6a6, Rpl22, Ctu1, H2bc18, Mob3a, Cxcl11, Dnajc10, Ino80e, H2ac15, Naf1, Cyb5r3, Synj1, Flt3l, Nhlrc1, Nsd2, Chmp5, H2-Q7, Cd80, Rnf25, Ptprc, Gm49948, Sf3a3, Brd3, Hars2, Mpp7,
Ptges3l, Fkbp4, Ccdc77, Cebpe, Akt1, Cebpb, Hbs1l, Cpb2, Elob, Cdo1, Dusp13, Inca1, Gtf2h4, Thg1l, Timm23, Cdca5, Fam193a, Slc25a43, Pms2, Stx4a, Zfp385b, Mt1, Glt8d2, Naca, Tasor,
Pctp, Cul5, Phf11b, Ctnna3, Ube2l6, Hmgcl, Tnfrsf13b, Chek1, Zfp672, Pik3c2g, Shtn1, Mrpl3, Gm28044, Mmd, H2-D1, Wdfy1, Tomm20, Tmub1, Kif18b, Recql5, Ttpal, Sirt3, Elavl1, Rnf146, Pspc1,
Fgfr1op2, Cdk5rap3, Mef2c, Foxs1, Abcf1, Pkd1, Efcab7, Abhd8, Scd1, Cacnb1, Rnf121, Mmp13, Plekhm1, Zfp551, Dbp, Slc37a4, Vkorc1, Pdk2, Mcrip1, Wfdc17, Dhx33, Pigk, Pin4, Lhx1, Cnpy4,
Zfp524, Gm10719, Tprn, Scarf1, Acvr2b, Phlda1, Coa6, Taf8, Dnase1l2, Gm5617, Derl1, Stx6, Acy3, Dctn1, Ppp1ca, Mbd3, Rcbtb2, Zfp120, Hspa1b, Tlcd3b, Gm10722, Abca17, Ifit1bl2, Ier3ip1, Abcb11,
Snrnp27, Cyth1, Vgll4, Jund, Arg2, Zfp383, Pdk4, Gnpat, Eri2, Itih2, Zfp280b, Hdac1, 4933427D14Rik, Abhd13, Slc7a2, Mcm4, Ska3, Cd300a, Aplf, Cul7, Syne3, Spo11, Slc15a4, Ccdc97, Hnrnpc,
Cc2d2a, Itgb2, Pagr1a, Tedc2, Srgap3, Pip4k2c, Raf1, Parp4, Tyms, Atp5mc3, Dpp8, Znrf1, Tiam1, Nsmf, Lrrc1, Aifm1, Zkscan6, Zfp455, Coa7, Mvb12a, Tjp3, Spg21, Pprc1, Mapk6, Tmem245,
Gsr, Txndc11, Csf3, Slc16a12, Cyp3a59, Pcm1, Rbm38, C1qc, Zfp961, Cyth4, Ralbp1, Vps51, Foxp4, Elovl5, Nkrf, Ecm1, Vps13a, Coq10a, Abtb1, Adamts6, Apex1, Trps1, Nedd8, Pias4, Slc45a3,
Gprasp1, Magix, 4921504E06Rik, Spred2, Fnbp1, Pkn3, Rpl31, Sgms1, Eif4ebp3, Bnip1, Vamp4, Aurka, Hs3st1, Bap1, Hspa8, Pkdcc, Hsd11b1, Rdh5, Disp3, Ddx46, Gusb, G6pc3, Ptgir, Samsn1, Arhgef39,
Lefty1, Shld2, Serpinb9, Mug1, Ankmy1, Map1lc3b, Zgrf1, Slc41a1, Mmadhc, Lmbr1, Cyp2ab1, Wwp2, Rnf145, Arih2, Thbs3, Marchf10, Pgbd5, Pi4kb, Fam32a, Gpd2, Sra1, Magoh, Spdl1, Cbs, Poln,
Micall2, Lrr1, Armc6, Fancg, Smim3, Krcc1, A730061H03Rik, Tbc1d2b, Kansl2, Senp5, Fstl1, Dda1, Tmprss2, Hint3, Fam114a1, Nlgn2, Bfar, Slf2, Lztfl1, Trp53, Trim30a, Kbtbd11, Eif4e, Megf9, Golim4,
Ciao2a, Acacb, Exosc3, Napb, Hmgb2, Patz1, Noa1, Rasgrp3, Iah1, Stx8, Aff1, Fam168a, Zfp821, Kifc1, Gm20449, Ralgps2, Pitpnm3, Pde12, Tbc1d10c, Dnajb9, Camp, Ncf4, Bnip3, Ndufaf2, Pfdn4,
Zfp457, Ldlrad3, Col1a1, Camk1d, Napa, Srek1ip1, Ccdc85a, Tmem151a, Atxn1, Cherp, Mphosph6, Rpe, Zc3hav1, Babam1, Ints6, Ypel3, Snx20, Paxip1, Fbxo11, Gmip, Zfp597, Ripor1, Serac1, Atp5mk, Nvl,
Ptges, Rabl3, Polb, Celsr3, Dmxl1, Ubxn4, Pkn2, Cep97, Gmppb, Ca11, Trim69, Ctdspl2, Mastl, Hectd2, Tdp2, Tmem240, Chp1, Kdm6a, Clock, H2-DMb2, Tssk6, Gins3, Hadhb, Tnfsf13b, Nbeal1,
4833439L19Rik, Rdm1, Tcirg1, Nptn, Psmd9, Rnf214, Taco1, Nedd1, Lsm1, Tmed5, Spaca9, Gba1, Txndc17, 2510039O18Rik, Zfp62, Setd3, Erlec1, Zswim4, H2ac4, B4galt5, Med17, Chrnb3, Fam234b, Zfp638, Cacul1,
Ptcd3, Lyrm2, Carinh, Polr3k, Tbx6, Gart, Taf6, Fer, Zfp503, Cd300lb, Tsc22d1, Usp20, Maged1, Zik1, Dnaaf4, Mapk1ip1l, Mrpl2, Znrf3, Zfyve1, Pum1, Icam1, Erh, Trpm4, Brd7, Ascc2,
Slc30a9, Gm14325, Erich1, Cfap77, Arcn1, Birc2, Eml1, Zscan2, Ism2, Pigv, Serinc5, Gstm4, Dennd4c, Mmp19, Pex3, Sec24b, Zfp64, Lmbrd1, Rchy1, Tia1, Odr4, Reep6, Ptprf, Wdr44, Eif4ebp1,
Fxr2, Crybg2, Noc3l, Neil2, Acp3, Lpin1, Ppef2, Parvg, Pes1, Akap10, Myo1c, Gm10644, Trim39, Clta, Ppp2r2d, Rbbp8, Htra2, Ddit4, Actn1, Imp4, Rin3, Tbc1d12, Zfp708, Tssc4, Kdm5a,
Nipbl, Psmg2, Rps27a, Kif11, Ppp1r14b, Sardh, Ccdc15, Meis1, Atp8b3, Acsl4, Dcp2, Abca3, Nherf1, Lactb, Etf1, S100pbp, Zfp944, Pfn4, Fam162a, Nphp4, Vamp3, Pdpk1, Tyw2, Cks2, Tgfbrap1,
Pitpnb, Slc30a7, Ddx18, Isoc2b, Edrf1, Tiparp, Atp13a1, Otud5, Aldh1l2, Ash1l, Paqr7, Ppp1r3b, Dcun1d2, Stxbp3, Shc1, Ctdsp2, Tep1, Gm973, Bard1, Ghitm, Spaca6, Camsap2, Smyd5, Agtpbp1, Tm4sf4,
Hif1an, Rps6ka2, Dele1, Acap2, Slc68a2, Nr2c2, Grb7, Lcn2, Ndufs2, Mamld1, Nup58, Wfikkn1, Abracl, Cad, Syne2, Nme1, Cfap210, Gpr157, Maskbp3, Emc9, Rnf128, Dclre1c, Tagap, Ten1, Fcgr2b,
Clp1, Ints9, Tmem175, Acadvl, Lpar5, Zfp384, Orm3, Phf6, Cnih3, Fhod1, Zfp458, Xrcc5, Dnajb1, Nmnat3, Dcun1d5, Naif1, Ppp1r11, Alg1, Sertad3, Arhgef37, Btg2, Ndufa7, Mreg, Syt9, Proser1,
Btbd7, Slc22a4, Plekha2, Midn, Tmem214, Spata17, Ak9, Fbxo9, Glb1l, Zfp874b, Mrps5, Nopchap1, B230217C12Rik, Plin2, Phb1, Exoc2, Pkig, Rhoc, Snrpb, Pou2f2, Pla2g4a, Dram1, Arf2, Fam171a2, Fcer1g,
Chdh, Fam216a, Mrpl53, Hmga2, Gm29427, Zfp629, Atp6v1c1, Tmem179b, Aldh8a1, Pigl, Npas2, Sec24a, Lrrc24, Ddx47, Per2, Tent2, Urm1, 4930544D05Rik, Dhps, Gm20696, Bdh2, Lamp1, Ddx19b, Dcaf13, Fcgrt,
Agrn, Rpl18a, Ttc33, Vamp8, Esf1, Ints14, Cyp2a12, Stoml1, Dnajc4, Ddias, Hpgd, Tmem271rt, Xpo7, Zbtb42, Vpreb3, Drc4, Dcp1a, Rgp1, Efcab12, Trp53inp2, Sipa1l3, Rmnd5b, Hacd4, Ufsp2, Csrp1,
Gpbp1l1, Arb2a, Fgd4, Selenof, Abi1, Srebf2, Dnajb13, R3hcc1l, Prkacb, Sil1, Prorsd1, Nags, Gcat, Srsf9, Angptl8, Ift38, Irf3, Ift70a1, Gpat4, Det1, Slc25a21, Tacc2, Ncoa4, Farsa, F12,
Parp11, Prex1, Pik3r5, Ddc, H2-T24, Slc27a6, Txnip, Hilpda, Slc35d1, Slc17a2, Mrpl49, Mbd5, Popdc2, Scly, Cemip2, 4930550C14Rik, Acly, Prdm4, Sarnp, Lats1, Lrrc56, Mrm2, Gcc2, Gask1b, Ppip5k2,
Gm20431, Shb, Rrm1, Marcks, Rab29, Gm5447, Cd47, Stk24, E030018B13Rik, Ero1a, F9, Ctsk, Thtpa, Srfbp1, Ppp4r3a, Lyst, Rnf44, Mrps23, Tm9sf2, Adgra3, Cdk9, Ubp1, Cyp2a22, Grm4, Ankrd54,
Ldhb, Cln8, Btbd16, Hacl2, Hsf2, Rpa3, Ly96, Mlxip, Prkaca, Atl3, Krtap12-21, Gatd3a, Nif3l1, Gm28041, Prrg2, Bri3bp, Tsc22d4, Coro2b, Erc1, 1700020N01Rik, Cish, Angel2, Mcoln1, Pla2g6, Hps1,
Ddx39b, Sesn3, Galnt11, Dynlrb2, Naa20, Dnai1, Kif3a, Siglecg, Acvr1b, Ldb1, Cib4, Upf2, Gm10941, Zfp954, Angptl4, Rnasek, Fam47e, Vpreb1a, Lmo7, Nktr, Aoah, Mdp1, Armh1, Cinp, Lancl2,
Elmod3, Ddb2, Ubxn1, Soat2, Phf8, Jak1, Dcp1b, Rbm27, Osm, Slc25a22, Fbxo33, Exosc1, Sfswap, Slc36a1, Yme1l1, Slc25a19, Hus1, Pfn1, Usp48, Slc39a9, Dnm1l, Cln3, Pik3c2a, Cpsf6, Plekhg3,
Metap1, Zscan21, Magi3, Khsrp, Tat, Fbxo34, Ldhd, Scel, Lsm10, Dgcr6, Zswim8, Fpr1, Commd8, 6030452D12Rik, Klra3, Trim23, Dnajc11, Pex6, Ifi205, Mrps35, Prpf38a, Mfsd2a, Polr2f, Cep85, Xylt1,
Scfd1, Gtpbp4, Zfyve9, Bid, Acot6, Actb, 9530068E07Rik, Tuba1c, Hs3st3b1, Myo1e, Tsen34, Naa50, Ripk1, Carm1, Mocs1, Lsm12, Pip4k2b, Tmem167b, Gfi1b, Lrrc23, Bst2, Rpl24, Usp21, Clec4b1, Zscan20,
Cdk6, Slc25a11, Arhgef3, Vwf, Nhej1, Psmd11, Plaat3, Ly6g2, Tubb6, Trmt13, Dnajc17, Hjurp, Psme4, Tnfsfm13, Zfp277, Acaa1b, Msantd2, Atg5, Aqp7, Itpripl2, Mst1, Slc23a2, Tmem248, Fam227a, Med31,
Cldn10, Ap4e1, Fbxo6, Faf1, Nfx1, Mrps11, Eno1, Gprin3, Hsph1, Arsk, Gm10521, Zbtb39, Brd10, Olfml3, Slc39a3, Rpl10, Clptm1l, Fut2b, Zfp169, Itpripl1, Ggact, Ap1ar, Rnf216, Eaf2, Pklr,
Appl2, Aqp9, Tmem126a, Gm21985, Wdr82, Tmcc1, Slc35b2, Tram1, Kxd1, Aggf1, Xaf1, Zscan12, Sphk1, Nlrc4, Sirt6, Ate1, Ift22, Mideas, Relt, Ca14, Wars1, Vps4a, Inhbc, Gm10384, Shmt1,
Pbdc1, Ccr9, Srrd, Alg5, Jmjd8, A430033K04Rik, Rasl11b, Oaz3, Aoc2, Abhd14b, Fam221b, Ost4, Gm11168, Zdhhc14, Hk1, Rapgef3, Trabd, Dapk1, Nadk2, Dek, Eif3b, Atad2b, Tmem198b, Il18rap, Rps26,
Mgat1, Pdcd6, Acsl5, Shpk, Kdsr, Slc26a11, Sf3b3, Sp4, Cldn3, Rpl41, Papss2, Gm9958, Zfp541, Rnf14, Dusp14, Kdg4, Ttc36, Mindy1, Ctdnep1, Zfp688, Fv1, Dars2, Galt, Oxnad1, Swsap1,
Kat2a, Lgals4, Misp3, Zbed3, Gm26938, Aprt, Grk3, Man1c1, Gdf9, Wdr38, Rps2, Esco2, Grk4, Sash1, Smarca5, Uqcr10, Naip2, Cfap57, Gorasp1, Ldah, Mapk1, Gm10840, Txn1, Rgs9bp, Pum3,
Ino80d, Zfr2, Pank1, Ntan1, Itpkb, Ibtk, Alkbh1, Eef1akmt2, Gdap2, Ifngr1, Pepd, Xpnpep3, Las1l, Cstdc2, Akap8l, Lyl1, Pdlim5, Sla, Cd320, Pfkfb4, Tlr7, Ap2b1, Isoc2a, Slc27a5, Tspoap1,
Fzd7, Dhrs7b, Zfp280c, Spata33, Kmt2b, Agpat1, Drc10, Mtor, Flvcr2, Fkbp8, Cybc1, Pcsk4, Ttll8, Sugt1, Cyp4f14, Cryzl1, Hhex, Pcsk6, Dhdds, Zdhhc21, Micos13, Slc25a28, Fastkd2, Psmc6, Gm20604,
Adgrf1, Renbp, Acsf2, Gtf2h2, Tada3, Kpna4, Clec10a, Trim30b, Wbp1l, Klf4, Cdkn1b, Acox3, Pcif1, Clk4, Siglec1, Mzt1, Gm26920, Ppip5k1, Cdc42, Cep131, Phpt1, Niban1, Serpina1c, Cntrl, Cyp1a2,
Pi4k2a, Rtn4ip1, Serpina1d, Rabac1, Mdh1, Mapk8ip3, Rps6kc1, Cdc25b, Hmgn1, Gins4, Dpy19l3, Jade1, Phldb3, Cox7b, Mdn1, Ago3, Nudcd1, Wdfy4, Sugp2, Gpr19, Ppp1r12c, Rbm6, Park7, Tceanc, Ugt2b36,
St8sia4, Paip2, Adat1, Man2c1, Treml6, Slc26a1, Nr1d2, Mtmr10, Stau1, Slc37a1, Trappc3, Rnf19b, Scyl3, Cbarp, Rhob, Zfp738, Rce1, Dalrd3, Dennd2d, Zfp467, Ndufs7, Sesn1, Dennd1b, Zeb1, Zfp36l2,
Usp19, Dynlrb1, Rbm42, Zfp760, Set, Mfsd6, Rmdn3, Kank1, Lemd2, Brip1, Myl12b, Hmox2, Nek6, Kars1, Rps19bp1, H6pd, Arhgap26, Clpb, Mpzl3, Vps33b, Dvl2, Polr2d, Scamp1, Sgta, Hmgb1,
Trim35, Trim34a, Zbtb24, Vrk1, Ccdc71l, Cenpp, Nae1, Adtrp, Rad23b, Zdhhc16, Nadk, Tie1, Atp5pf, Mgat5, Iqcc, Basp1, Mvk, Rbpj, Arhgef10, Ankrd28, Cdon, Plxnc1, Dnttip2, Ppp4r3b, Sorbs2,
Cabyr, Baz2b, Tomm22, Entpd6, Xpnpep1, Dlg3, Cops3, Slc27a1, Syt11, Rpsa, Fmo1, Snx32, Fmc1, Snx21, Atf5, Cer1, Dennd3, Ddah2, Tecpr2, Mul1, Ube4a, Zfp362, Fam161a, B3galnt2, Pex12,
Uchl4, Eif2b4, Josd2, Gm42791, St3gal2, Hdac9, Prkab1, Atp6v1g1, Mllt1, Zfp322a, Mblac2, Ifitm7, Tbc1d24, Klrb1a, Atp1b1, Hmmr, Sdha, Kbtbd7, Rsrp1, Dld, Clpp, Trmt1, Tspyl1, Rabgef1, Slc10a7,
Iqch, Rassf7, Saal1, Alg8, Cd36, Cdk18, Dnhd1, Rnf217, Tkt, Tmem176a, Traf5, Cycs, Mfsd11, Ces2a, Get4, Vps26a, Nabp2, Lratd2, Zfp748, Extl1, Fscn2, Atxn7l3, Cpped1, 2310034G01Rik, Myl6,
Acadsb, Peak1, Clec9a, Zbtb10, Prdm9, Tut1, Frat1, Tnfaip8l3, Fbxw17, Tjp2, Ccdc50, Cenpu, Ankle2, Stk25, Ston2, Atat1, Acadm, Adss1, Wdr90, Aak1, H2-Ab1, Cog8, Ptgfr, Wbp2, Rpl29,
Magi1, Snai3, Rrm2b, Slc49a4, Wipf2, Igbp1, Tmco4, Fanca, Prdx3, Wwox, Tmem65, Nosip, Fance, Atp4a, H2ac13, Fes, Cep350, Supt7l, Epha7, Asb15, Fdxr, Septin6, Ces3b, Klhdc3, Serpina3m,
Glt6d2, Snrk, Slc25a23, Anks1, Wdr83, Yipf5, Paxbp1, Cox7a1, Actr5, Tbc1d4, Plk4, Grk6, Npc1, Ajuba, Samhd1, Wdr83os, Vasp, Fabp5, Usp28, Ulk1, Nudt8, Arl14ep, Lamc1, Tax1bp1, Slpi,
Ngdn, Wasf2, Lars1, Oard1, Tmem11, Slc25a53, Zpr1, Maco1, Nedd4l, Itih3, Slc25a36, Phldb1, Zfp949, 1700010I14Rik, Rbm39, Lbhd1, Sirpb1b, Diaph2, Rybp, Cirsr, Acsm5, E2f8, Lrrc28, C1galt1, Zfp27,
Ttc13, Gapvd1, Eef2kmt, Utp11, Cd9, Ak5, Snrpd3, Il20rb, Epc1, Cdk13, Sema3b, 9130213A22Rik, Amacr, Rrp15, Prkcb, Adck1, Nfil3, Gm20695, Iqce, Slc49a3, Rnf186, Pnn, Ier2, Itgax, Slc16a6,
Gripap1, Tctn3, Mmp27, Lyve1, Nup153, Rassf1, Tet3, Ranbp3l, Ptov1, Sorbs3, Upp1, Trappc8, Asxl1, Aasdh, Hscb, F2, Psme1, Hacl1, C9, Chchd4, P2ry10b, Agrp, Usp6nl, Akr1d1, Klf10,
Stk10, Ifnar2, Serbp1, Aplnr, Ifit3, Spata31e2, Rsbn1, Arid2, Nck1, Rmdn1, Ube2j1, Phf3, Rbbp5, Stim2, Tm2d2, Or6c68, Vmn1r13, Dsc2, Fut7, Zmym4, Npm3, Nipal3, Vps8, Ctdsp1, Fga,
Cdc123, Tacc3, Mettl26, Cox17, Nsmce2, Commd1, Ywhag, Pnp, Klra2, Zfp493, Ift172, Cisd2, Slc36a4, Mmp9, Pabpc4, Pisd, Gbe1, Rps21, Ube2n, Wdr59, Rab8b, Lias, Mmp11, Slc25a51, Ogfod2,
Fundc2, 2210016L21Rik, Rnh1, Map3k12, Cep63, Ccin, Rock1, Cavin4, Usf2, Rplp0, Zscan25, Galk2, Mipol1, Ap1g2, Ppp2r5d, Mars1, Zfp963, Gbp6, Il10ra, Snx14, Cntn2, Atf6b, Tbc1d31, Mis18bp1, Zfp865,
Ttc39d, Cyp2r1, Zfp787, Gm10718, Pak4, Psmb2, Ccr10, Nuf2, Mro, Rps6kb1, Cdc6, Msh2, Zfp646, Rdh11, Prpf3, Zfp956, Tfcp2, Psmc1, Cblc, P4hb, Stat5b, Atg12, Wdsub1, Map3k11, Casp9,
Strip1, Lbp, Scp2, Daam1, Oplah, Alb, Aox1, Rilp, Dtx3l, Slc16a3, Abr, Cul9, Bloc1s2, Rdh1, Trim65, Zc3h12a, Zfp707, Dock3, Trappc1, Cfap184, Ces2e, Axl, Kif17, Sh2d4a, Mrpl24,
Man1a, Hnrnpl, Pmvk, Lrrc66, Cdk11b, Pdk1, Hycc1, Cnnm4, Dmgdh, Rpl30, Gtf2e1, Epop, Acsm3, Susd6, Rab14, Grpel2, Cyp4b1, Tlr8, Pja1, Ncf1, Wdr36, Faf2, Polg, Ccnd3, Gch1,
Haus6, Fbxo36, Stard3nl, Gtf2a1, Tshz2, Map4k1, Ranbp2, Cyp4f17, Gm19684, Cdca7l, Rab3gap1, Icam5, Lox, Ercc3, St7, Colgalt1, Prdx1, Plekhb1, Tmem126b, H4c1, Adora2a, Evi2b, Cox11, Ttc39b, Aco2,
Robo3, Ube2f, Ap3s2, Vps25, Emsy, Pilra, Obi1, Smpd1, Pogk, Cd6, Ankrd13d, Rbm5, Satb2, Mob1a, Zfp407, Akr1a1, Spice1, Tamalin, Cyp26a1, Itsn1, Cntnap1, Alg13, Rwdd3, Pbk, Arhgap23,
Gbp9, Rraga, A830005F24Rik, Sorcs2, Fosl2, Cdkal1, Rbm18, Ptprj, Rnd3, Perp, Dusp10, Nostrin, Nr6a1, Tln1, Snx10, Cimip3, Fcrl2, Ndufa13, Gpr107, Fkbp10, Fblim1, Mcub, Nup93, Rpia, Hspa4l,
Fn1, Fxyd5, Mfn2, Gnpda1, Nf1, Kiaa0895, Cnih4, Cbfb, Inafm1, Ptk7, Pknox1, Mlh1, P2rx5, Zyg11b, Ccdc9, Abcc10, Gas2, Lrrk2, Lrrc59, Sh3bp5, Ogfod1, Stab2, Med24, Trappc10, Slc26a9,
Farsb, Abcc4, Anxa6, Adam15, Gfpt1, Ckap5, Ramacl, Smim10l1, Lix1, Nus1, Mcm3ap, Tial1, Vapa, Smarcc1, Trmt10c, Prpf40b, Rab5if, Taok2, Poc5, Zfp882, Psat1, Micos10, Acot8, Men1, Nr2c2ap,
Gdf15, Bax, Cipc, Slc25a12, Armcx5, Rpl21, Glyctk, Fbxo42, Gm43738, Mrpl17, Chpt1, Snrnp70, E2f3, Tmem278, Pds5b, Cnbd2, Cenatac, Zfp143, Rab2b, Ccdc12, Ppm1d, Myo5b, Klf13, Nfic, Pgp,
Tarbp2, Tfpt, Cops7a, Mff, Smg1, Prkd3, Ralgds, Rpl10a, Copa, Micu3, Lrrc8d, Hspb2, Gpt2, Wfdc9, Cys1, Xrcc4, Zfp326, Yif1a, Rph3a, Kat6b, Gtf2b, Atp6v0a4, Parp8, Pyroxd2, Tmem229b,
Cpeb1, Nsun4, Psmc3, Kif23, Fam78b, Gtf3c2, Aif1l, Ubr1, Zfp950, Crem, Nek7, Tbc1d10b, Ppm1a, Pnkd, Dpyd, Lacc1, Aldh3a2, Tmem170, Hdhd3, Fam107b, Marf1, Ahctf1, Yaf2, Nqo1, Cct4,
Snd1, Rasal2, Ndufaf1, Gm5150, Pacsin2, Atp6v1e1, Surf6, Kdm3a, S100a8, Sema4g, Dhx58, Apoc3, Cfap47, Tmem234, Trim45, Brix1, Msh3, Mdfic, Dedd2, Tcf4, Chi3l1, Gng2, Macir, Shoc2, Mtg1,
Tnfaip1, Dusp7, Ifitm10, Mat2a, Tpd52l2, Ywhaq, Slc17a5, Ift20, Micu1, Cd300ld, Gnas, Lrpap1, Rasgrp2, Zfp397, Mrpl41, Ankrd33b, Ugt1a6b, Itpr3, Rad9b, Nr2c1, Phf12, Mindy2, Ciao3, Mrc1, Fgfr3,
Itpka, Ppib, Csnk1g2, Gmfb, Gm17455, Slc35a1, Hsd17b12, Kptn, Ccdc159, Atp11b, Rabl6, Tmigd3, Dse, Sass6, Rnf149, Taf1a, Nup88, Gm16253, Abcf3, Bbs9, Ess2, Rprd2, Vrk2, Tasp1, Map3k20,
Ppfia3, Itga4, Max, Rtf2, Uqcrc2, Selenbp1, Tmx4, Yju2b, Hps5, Rpl35, Stx12, Ccdc171, Tspan12, Bin1, S100a4, Zfp607b, Elp6, Ggnbp2, Pcx, Tmem50a, Thrap3, Bloc1s4, Ankrd35, Hnrnpul1, Lamtor3,
Cd5, Atp1b3, Nup35, Megf8, Ube2c, Yjefn3, Zc3h3, Haao, Cnot12, Tsacc, Cant1, Ankrd9, U2surp, Lhx6, Mrpl52, Nmnat1, Dcaf7, Mavs, Ipcef1, Cradd, Bcl2a1a, Mtarc1, Efcab14, Abhd10, Casp8,
Ninj2, Cox15, Nek1, Ehd4, Mgat4a, Arsj, Rps13, Ctss, Tvp23b, Ints13, Akap11, Plekhf1, Topors, Myd88, Mrpl35, Vcan, Dnaaf10, Rpl12, Glyat, Mtbp, Rsf1, Dnajc3, Uqcrc1, Rpl38, Gmnn,
Uba1, Gpank1, Snrpd2, Mdm4, Dram2, Ap1s1, Polr1b, Rffl, Sh3bgrl3, Zcchc2, Cd160, Sipa1, Timp2, Adam8, Kmt5a, Tmtc3, Polr3f, Sypl1, Sfxn4, Gm14548, Sirt1, Nolc1, Tmbim4, Ift57, C1qb,
Arhgap9, Aste1, Pdgfa, Lrrc73, Lrpprc, Trim37, Pla2g12a, Bbip1, Cald1, Hgs, Fermt2, Mxd4, Plscr1, Gabpa, Ifnlr1, Fyttd1, Pcdhga12, Adamtsl4, Slc16a14, A1bg, Zfp747l1, Azi2, Man2b1, Wdr75, Trp53rka,
Stx3, Psmd6, Zfp408, Phf23, Elk3, Mdh2, Nfatc2ip, Hoxb4, Zfp106, Kcnab3, Pls3, Fbh1, Sult1a1, Rlf, Fam174c, Prmt7, C130050O18Rik, Isg20, Hpx, Il6st, Lin52, Hgfac, Spcs1, Msl2, Tcp11,
Ccr5, Ptpro, Dpysl2, Chd4, Col23a1, Alkbh2, Nutf2, Myo18a, Gm12353, Trip13, Sc5d, Trub2, Zc3h15, Amz2, A530016L24Rik, Rbm28, Tmem116, Zfp696, Gpr132, Vill, Mydgf, Ctc1, Tmem86a, Dync1h1, Socs6,
Ubl5, Cnksr3, Tgfb1, Slc35e1, Tmem208, Sos2, Polr1h, Ifit3b, Slc47a1, Slc12a6, Phc3, Ifi35, Scaf1, Tbcd, Snupn, Ngly1, Me2, Arhgap17, Slc10a3, Zfp60, Slc16a13, Setd1b, Ifit1, Tmem183a, Reep4,
Gemin7, Mplkip, Tpst2, Golga7, Atp5pd, Lgmn, Igsf8, Zfp141, Zc3h7a, Marchf5, Bbs12, Fam219a, Pim3, Pik3r1, Bud23, Itga1, Zap70, Aire, Incenp, Uchl3, Limk2, St3gal6, Gtf2e2, Tlr5, Tmbim6,
Lrrc63, Csnk2b, Orc6, Tmem26, Icos, Resf1, Ss18l1, Kbtbd2, Uchl5, Nedd9, Oasl2, Tmem127, Prpf4, Adprhl1, Nlrp1a, Tmc3, Serpina3g, Urah, Chuk, Zdhhc12, Wdr5b, Kmt2e, Grhpr, Ncor2, Nsun2,
Nnt, Septin7, Prkar1a, Dcxr, Cfp, 9230109A22Rik, Pltp, Clec1b, Gys1, Pdgfra, Fam98b, Slc25a46, Bco2, Ndufv3, Hibadh, Orm1, Slc9a8, Dusp12, Dynlt2b, Tmem135, Gbgt1, Ptch2, Gemin8, Atp5mj, Ccdc83,
Sptbn4, Ripk4, Srsf5, Adgrl2, Herc6, Fkbpl, Akirin1, Cep57l1, Cwf19l1, Map2k5, Apoe, Cox16, Unc5a, Ciao1, Pde7b, Trpm2, Fam149b, Nfe2l1, Ptrhd1, Bcap31, Ndufs6, Ces1f, Ehmt1, Brf1, Mak,
Med20, Kbtbd12, Tmem143, Tm2d1, Fam185a, Sat2, Eif3f, Card6, Tnpo3, Il11ra1, Slx4ip, Dennd4b, Impdh2, Txlna, Prkar1b, Parp14, Helq, Focad, Zbtb40, Asph, Mpc1, Dus2, Moap1, Abcb7, Golm1,
Fa2h, Fbxo43, S100a6, Ndufv1, Atp10a, Skp1, Slc60a2b, Bbc3, Skic8, AI606181, Akt1s1, Eif5, Wdr43, Hpcal1, Ucp1, Ddhd1, Arl5b, Esyt1, Cfap54, Zfp516, Tmem82, Nmd3, Fyco1, D930048N14Rik, Gm21738,
Siae, Plgrkt, Myo9a, Mybbp1a, Rpusd1, Srsf2, Herc3, Pds5a, Selp, Ccdc196, Tti1, Calcrl, Sptlc2, Tnni2, Hnrnpa1, Dpep2, Ywhae, Phf21b, Khdc4, Ikzf5, Abca7, Tm4sf19, Ca2, Aurkb, Cdk14,
Ppp5c, Sdccag8, Psap, Dus4l, Mcf2l, Selenos, Creld2, Vezt, Ogfr, Zfyve28, Camk2n1, Crlf3, Carmil1, Susd3, Cyp3a13, Nr1i2, Fbf1, Cnp, Tent5b, Wnt5b, Dcbld2, Adamts4, Trappc2b, Scn2b, Erap1,
Arpc3, Bcl9, Vash2, Prpf4b, Pfkl, Fth1, Plk2, Ferry3, Snx19, Ankmy2, Ing2, Ppil4, Mpz, Ddx10, Pwwp2b, Nbas, Cyp17a1, M6pr, Gm28047, Sirpa, Ydjc, Nsa2, Rabgap1l, Psmd4, Psen2,
Mycbp2, Mapda, Wbp11, Armh3, Tectb, Smdt1, Trib1, Mypop, Bod1, Pigm, Srprb, Slx4, Zbtb43, Slc72a1, Rpl7a, Vsig8, H1f8, Mocs2, Ccdc9b, Mpdu1, Arhgef40, Cdk5rap1, Pnkp, Ift52, Mtr,
Epn1, Zfp69, Ddx41, Got2, Rpl27a, Ccdc93, Aim2, Slc25a14, H2ac12, Cltb, Glrx3, Larp4, Zfp260, Polr1g, Mboat1, Ccdc86, Spag7, Wdhd1, Siah1b, Alg2, Lipn, Ankrd52, Mx1, Adipor1, Alpk1,
Stip1, Sult1b1, Dis3, Ccng2, Rhobtb1, Pex16, Cyth3, Banf1, Gpx1, Septin11, Gpr35, Add1, Slc25a26, Rrp1, Cdc42ep4, Polr3h, Rhoh, Cfb, Ythdc1, Cul2, Marchf1, Ubl7, Fkbp1a, Ccl4, 1700064H15Rik,
Rgs10, Osbpl5, Nemf, Rgs1, Ubxn11, Slc71a2, Fbxo48, Coq9, Macroh2a1, Pdlim4, Rnf13, Ttf1, Cpd, B2m, Zdhhc18, Ldlr, Tox2, Etfa, Setd2, Dixdc1, Mif, Uvrag, Sumo1, Trmt2a, Arl6,
Pgd, Akr1c12, Ddrgk1, Dhx32, A930004D18Rik, Fgr, Mterf3, Fcf1, Trim25, Plcd3, Scap, Rab12, Luc7l, Pabpc1, Mcoln2, Acot9, Clec5a, Cyhr1, Meig1, Ugt1a9, Erlin2, Golga3, Ca5a, Stk11ip, Flot1,
Bnip2, Taz, Mettl14, Comtd1, H2ac8, Calr3, Anxa11, Unc13d, Fbxo38, Ireb2, Fmo5, Rbm17, Prpf18, Ppp1r18, Mettl15, Rint1, Itgb8, Arap2, Rwdd4a, Arhgap6, Trim41, Ndufb6, Yipf1, Mospd2, Zfp219,
Lztr1, Ep400, Polr1a, Rgl2, Ttc1, Clec4e, Chaf1a, Ercc6l2, Abcf2, Sgf29, Tbc1d14, Shmt2, Ndfip1, Ube2e2, Trappc2l, Adra1a, Ap5z1, Rcn2, BC051142, Polr3a, Elf1, Pcbp2, Pcyt2, Zfp786, Rxfp3,
Uckl1, Gstm3, Zfp825, Adipor2, Gm20441, Kifc5b, Ss18l2, Rps27l, Alms1, Tceal8, Rack1, Plekha8, Hmga1, Fbxo44, Gid8, Tle4, Acot12, Gm14326, Cyp2c70, Kifap3, Copg1, Psenen, Fbp2, Aldh2, Lig3,
Dennd6b, Nfu1, Prmt9, Cep112, Plin5, C1d, Tsr2, Tmt1b, Tmem50b, Alkbh6, Thpo, Stat3, Plekhj1, Rtp4, Mcl1, Xrra1, Myo9b, Nars1, Eral1, Sgo2, Wdr45b, Tha1, Ppp3ca, Sds, Mex3d,
Amz1, Usp16, Cox6c, Hopx, Vmac, Polr2h, Dnajc16, Cenpk, Taf6l, Zdhhc4, Orm2, Lzts2, Zfp759, Lipc, Mvd, Zbtb18, Fuca1, Pir, Tra2a, Emilin1, Rad21, Vav3, Taf13, Dgkz, Zfp617,
Grap, Naa80, Amy1, Mthfd2, Or10aa1, Ttc12, Mrpl38, Ano6, Prune1, Usp34, Brca2, Hnrnpd, Cep70, Mid1, Lair1, Rttn, Cmtm8, Gcnt2, Ptprd, Hipk3, Lilrb4b, Anxa5, Dyrk1a, Ppp1r35, Prrt1,
Gm10392, Ppig, Tdrd5, Hspe1, Apoc4, Rad51c, Bbof1, Exoc6b, Trpv4, Egln2, Nudt16, Dnm2, Igf2r, Tmem8b, Celf3, Hs3st3a1, Grpel1, Ttc41, Plekha7, Rnf126, Camk2b, Fra10ac1, Cgnl1, Ciart, Pik3ap1,
Tef, Nop56, Exosc9, Mis18a, Serping1, Nfkbib, Gm11110, Vnn3, Leng9, Slc35a3, L3hypdh, Synpo, Hspa4, Mlx, Tmem219, Mettl28, Atraid, H1f10, Ptp4a2, Prr14, Mlst8, Zfp85, Ccdc88a, Apmap, Wdr91,
Nek2, Hmgcs2, Ppfibp2, Nsun5, Ap5m1, Cfh, Gdi2, Nek11, Sned1, Sp100, Apoa2, Serinc4, Serpinb6a, Pdcd7, Zzef1, Eny2, Ppa2, Cers6, AW146154, Tcf24, Spa17, Ebna1bp2, Cox7c, Rusc2, Zfp846,
Zmynd19, Mocs3, Cd2bp2, Ccdc13, Mrpl55, Zfp87, Zfp207, Lrrc2, Sdhaf3, Prkrip1, Xpnpep2, Fgfbp3, Cntd1, Kcnab2, Snw1, Srrm1, Aspscr1, Npat, Snap23, Zmynd10, Jdp2, Ctns, Zfp595, Rdh16, Nsdhl,
Sgo1, Fancb, Apip, Orc5, Glis2, Prr12, Zfp386, Ogfrl1, Ssr4, Pold1, Plk1, Neu2, Zpld2, Ccdc191, Epb41, Sdc3, Dnlz, Zbtb6, Golga2, Rtn2, Psma2, Lrrc42, Zfp560, Cyp27a1, Eif2s1,
Zbtb34, Lst1, Zfp324, Cep135, Zfyve26, Gm27029, Tpp1, Stpg2, Yars1, Rps3, Sec13, Elac2, Med21, Rarb, Txnl4a, Adgre1, Mid1ip1, Prdm2, Plaa, Rtn3, Asxl2, Stambp, Atosb, Dph6, Ifit1bl1,
P2rx3, Sema6b, Chrna2, Zdhhc9, Zmynd8, Zdhhc7, Rpl36, Pilrb1, Mitf, Eng, Mob3b, Pacc1, Lgals8, Cimip5, Ccnt1, Ndufaf6, Ppp2r3c, Tbc1d16, Rbks, Spata6l, Fgf9, Ccdc167, Kri1, Cyp2a5, Prdm10,
Epg5, Zmat2, Adk, Rtf1, Rb1cc1, Fgf1, Eif4e3, Mrpl47, Stx16, Katnb1, Tcta, Eif2a, Apon, Ipo8, Actr8, Mrps12, Nsfl1c, Hnrnpdl, Ago2, H2bc4, Abcd4, Ablim1, Cfap410, Tfe3, Lrp3,
Trmt9b, Vps33a, Ran, Rbms2, Fbrsl1, Gm11175, Alad, Hras, Rtkn, Gpr155, Tradd, Ncoa6, E2f1, Cth, Cyp4v3, Ralgapb, Zfp580, Tomm6, Tnfaip2, Rnf6, Sema4a, Plod3, Kdm4a, Tpcn1, Gm28778,
Pex1, Mrpl20, Cyp2f2, Nipa2, Stard7, 9130230L23Rik, Numb, Ide, Msrb1, Gm27021, Fau, Gm10642, Rbms1, Adprs, Clcn2, Ninj1, Gpcpd1, Smim35, Adh7, Gga1, Lima1, Timeless, Ubqln1, Bag5, Hacd1,
Btd, Slamf7, Acsl1, Rab43, Mrpl18, Yes1, Adar, Ppia, Pnrc2, Zfp958, Dbr1, Gm10382, Lims2, 4930503L19Rik, Slc11a1, Fiz1, Urad, Ints1, Pex13, Gtf3c5, Vwa3b, Ccdc137, Fkbp9, Pop1, Pgm1,
Slc15a5, Pabir1, Clspn, Supt4a, Prmt3, Tusc3, Tasor2, Ctsz, Cxcl16, Polr1has, H2-Ob, Ptrh1, Sorbs1, Mrm1, Gnai3, Rfx3, Rbm26, Matr3, Tgtp1, Twsg1, Atxn2l, Bin3, Vav2, Ncbp2as2, Zfp235,
AU040320, Prps1l3, Ndufa9, Slc46a3, Eml2, Slc9a1, Usp36, Zfp799, Rcc1l, Lmod3, Copb2, Lss, Zfp1006, Nfat5, Atrn, Nop58, Fam228b, Ang, Pcyox1l, Trex1, Crebzf, Zfp558, Lyrm1, Galnt3, Pttg1ip,
Znrf2, Gnmt, Letmd1, Spmip7, Poc1a, Rpl14, Mrpl34, Ddr1, Tirap, Casp4, Alkbh7, Zcchc8, Rptor, Tmem171, Ptk2, Xab2, Gdpgp1, Sbds, Usp2, Sppl2a, Ubxn2b, Slc2a5, Zranb2, Tnrc18, Pop5

Transcription factor: Nr1h3 (nuclear receptor subfamily 1, group H, member 3)
